# negative regulation of T cell proliferation

Organism: Gallus gallus
Source: Gene Ontology annotations
Aspect: biological process
Evidence codes: IBA biological aspect of ancestor; IEA electronic annotation

Any process that stops, prevents or reduces the rate or extent of T cell proliferation.

Genes annotated directly (2):
- A0A8V0YZH6: involved in, IEA; IBA
- TNFRSF21 (TNF receptor superfamily member 21): involved in, IBA; IEA

Genes annotated directly: involved in, IEA (7):
- GPNMB (glycoprotein nmb)
- GLMN (glomulin, FKBP associated protein)
- CEBPB (CCAAT/enhancer binding protein beta)
- VTCN1 (V-set domain containing T cell activation inhibitor 1)
- SDC4 (syndecan 4)
- FOXJ1 (forkhead box J1)
- DLG5 (discs large MAGUK scaffold protein 5)

Further genes annotated to more specific terms (10):
- TMEM131L (transmembrane 131 like)
- CRTAM (cytotoxic and regulatory T-cell molecule)
- PRKAR1A (protein kinase cAMP-dependent type I regulatory subunit alpha)
- RC3H1 (ring finger and CCCH-type domains 1)
- LAPTM5 (lysosomal protein transmembrane 5)
- IHH (indian hedgehog)
- ARG2 (arginase 2)
- BMP4 (bone morphogenetic protein 4)
- SCRIB (scribble planar cell polarity protein)
- ZBTB7B (zinc finger and BTB domain containing 7B)

Identifier: GO:0042130
Synonyms: down regulation of T cell proliferation; down-regulation of T cell proliferation; downregulation of T cell proliferation; negative regulation of T lymphocyte proliferation; negative regulation of T-cell proliferation; negative regulation of T-lymphocyte proliferation
Parent terms: is a regulation of T cell proliferation; is a negative regulation of lymphocyte proliferation; is a negative regulation of T cell activation
Regulates: negatively regulates T cell proliferation
Child terms with annotated genes: negative regulation of immature T cell proliferation (3); negative regulation of activated T cell proliferation (5); negative regulation of alpha-beta T cell proliferation (2)
